Gene list: med24
Organism: Homo sapiens
Source: Harmonizome dataset GeneRIF Biological Term Annotations
Set type: biological term
Association: gene-biological term associations from literature-supported statements describing functions of genes
Measurement: association by literature curation
mediator complex subunit 24. This gene encodes a component of the mediator complex (also known as TRAP, SMCC, DRIP, or ARC), a transcriptional coactivator complex thought to be required for the expression of almost all genes. The mediator complex is recruited by transcriptional activators or nuclear receptors to induce gene expression, possibly by interacting with RNA polymerase II and promoting the formation of a transcriptional pre-initiation complex. Multiple transcript variants encoding different isoforms have been found for this gene. [provided by RefSeq, Jul 2008] (NCBI Entrez Gene Database, 9862)

Genes (3):
GSDMA, MED24, PSMD3
